# purine-nucleoside phosphorylase activity

Organism: Gallus gallus
Source: Gene Ontology annotations
Aspect: molecular function
Evidence codes: IBA biological aspect of ancestor; IEA electronic annotation

Catalysis of the reaction: purine nucleoside + phosphate = purine + alpha-D-ribose 1-phosphate.

Genes annotated directly (2):
- LACC1 (LACC1 laccase domain containing 1): enables, IEA
- PNP (purine nucleoside phosphorylase): enables, IEA; IBA

Further genes annotated to more specific terms (1):
- MTAP (methylthioadenosine phosphorylase)

Identifier: GO:0004731
Parent terms: is a pentosyltransferase activity
Child terms with annotated genes: S-methyl-5-thioadenosine phosphorylase activity (2)
